Gene set: LCN2
Species: Homo sapiens
Database: Harmonizome dataset Pathway Commons Protein-Protein Interactions
Description: lipocalin 2.  (NCBI Entrez Gene Database, 3934)
Link: http://www.ncbi.nlm.nih.gov/gene/3934
Set type: interacting protein
Association: protein-protein associations from low-throughput or high-throughput protein-protein interaction data
Measurement: association by data aggregation

Genes (17):
- NSUN2 (NOP2/Sun RNA methyltransferase 2)
- UPF1 (UPF1 RNA helicase and ATPase)
- MMP9 (matrix metallopeptidase 9)
- SLC22A17 (solute carrier family 22 member 17)
- HGF (hepatocyte growth factor)
- MMP2 (matrix metallopeptidase 2)
- PRPF8 (pre-mRNA processing factor 8)
- LRP2 (LDL receptor related protein 2)
- HNF4A (hepatocyte nuclear factor 4 alpha)
- HPX (hemopexin)
- MOCS3 (molybdenum cofactor synthesis 3)
- USP47 (ubiquitin specific peptidase 47)
- ELAVL1 (ELAV like RNA binding protein 1)
- URM1 (ubiquitin related modifier 1)
- TF (transferrin)
- CTU1 (cytosolic thiouridylase subunit 1)
- OGT (O-linked N-acetylglucosamine (GlcNAc) transferase)
